# memory

Organism: Canis lupus familiaris
Source: Gene Ontology annotations
Aspect: biological process
Evidence codes: IEA electronic annotation

The activities involved in the mental information processing system that receives (registers), modifies, stores, and retrieves informational stimuli. The main stages involved in the formation and retrieval of memory are encoding (processing of received information by acquisition), storage (building a permanent record of received information as a result of consolidation) and retrieval (calling back the stored information and use it in a suitable way to execute a given task).

Genes annotated directly: involved in, IEA (17):
- CHRNB2 (cholinergic receptor nicotinic beta 2 subunit)
- EIF4EBP2 (eukaryotic translation initiation factor 4E binding protein 2)
- FOXO6 (forkhead box O6)
- ATAD1 (ATPase family AAA domain containing 1)
- SYT11 (synaptotagmin 11)
- LGMN (legumain)
- KLK8 (kallikrein related peptidase 8)
- TAFA2 (TAFA chemokine like family member 2)
- JPH3 (junctophilin 3)
- ATXN1 (ataxin 1)
- SLC8A3 (solute carrier family 8 member A3)
- CIC (capicua transcriptional repressor)
- PLCB1 (phospholipase C beta 1)
- SLC1A1 (solute carrier family 1 member 1)
- SHANK3 (SH3 and multiple ankyrin repeat domains 3)
- ATXN1L (ataxin 1 like)
- PSEN1 (presenilin 1)

Further genes annotated to more specific terms (13):
APOE SHANK1 EGR1 NPAS4 A0A8I3PVD2 CALB1 ARC NFATC4 CUX2 CAMK4 LRG1 CPEB3 GP1BA

Identifier: GO:0007613
Parent terms: is a learning or memory
Child terms with annotated genes: short-term memory (3); long-term memory (12)
